D-serine ammonia-lyase activity
Homo sapiens, Gene Ontology annotations

Catalysis of the reaction: D-serine = pyruvate + NH4+.

Identifier: GO:0008721
Parent terms: is a ammonia-lyase activity
Aspect: molecular function
Evidence codes: IEA electronic annotation; ISS sequence or structural similarity

Genes annotated directly (1):
- SRR (serine racemase): enables, IEA; ISS
